microRNA set: PMM2
Species: Homo sapiens
Database: miEAA, NPInter precursor

microRNAs (3):
- hsa-mir-32
- hsa-mir-421
- hsa-mir-6807
